Organism: Aspergillus nidulans FGSC A4
Source: Gene Ontology annotations
Aspect: biological process
Evidence codes: IBA biological aspect of ancestor; IEA electronic annotation

Genes annotated directly (4):
- ANIA_00191 (Elongator subunit ELP4): involved in, IBA; IEA
- ANIA_02499 (putative RNA polymerase II Elongator complex associated protein Kti12): involved in, IBA
- ANIA_05119 (tRNA (carboxymethyluridine(34)-5-O)-methyltransferase): involved in, IBA
- ANIA_06522: involved in, IBA

Genes annotated directly: involved in, IEA (16):
- cbr1
- ANIA_02508 (cysteine desulfurase)
- ANIA_02294 (Elongator subunit ELP3)
- ANIA_06577
- uba4
- ANIA_00450 (putative PP-loop ATPase superfamily protein)
- cia1 (iron-sulfur cluster assembly protein CIA1)
- ANIA_10721 (RNA methylation protein TRM112)
- ANIA_10395 (sulfurtransferase)
- ANIA_10551 (Elongator subunit IKI3)
- ANIA_06604 (Elongator subunit IKI1)
- ANIA_10832 (Elongator subunit ELP2)
- sitA (protein sitA)
- nbp35 (Fe-S cluster-binding ATPase)
- ANIA_04786 (uncharacterized protein)
- ncs2

Further genes annotated to more specific terms (1):
- dph3 (CSL family zinc fnger-containing protein)

GO term: tRNA wobble uridine modification
The process in which a uridine at position 34 of a tRNA is post-transcriptionally modified. The wobble nucleoside of the tRNA sequence  (position 34) corresponds to the first position of the anticodon.
Identifier: GO:0002098
Parent terms: is a tRNA wobble base modification
Child terms with annotated genes: tRNA wobble position uridine thiolation (5); tRNA wobble base 5-methoxycarbonylmethyl-2-thiouridinylation (4); mitochondrial tRNA wobble uridine modification (1)
